Organism: Rattus norvegicus
Source: miEAA, GO Annotations indirect mature

microRNAs (1):
rno-miR-9a-5p

microRNA set: mesenchymal stem cell migration (GO:1905319)
